Compound: ??resorcylic acid
Species: Homo sapiens
Database: Probes & Drugs

Targets (6):
- CA12 (carbonic anhydrase 12): biochemical pActivity 5.14
- CA14 (carbonic anhydrase 14): biochemical pActivity 5.19
- CA1 (carbonic anhydrase 1): biochemical pActivity 5.24
- CA2 (carbonic anhydrase 2): biochemical pActivity 5.28
- CA7 (carbonic anhydrase 7): biochemical pActivity 5.18
- CA9 (carbonic anhydrase 9): biochemical pActivity 5.23
